# platelet dense granule membrane (GO:0031088)

Organism: Homo sapiens
Source: miEAA, GO Annotations indirect mature

microRNAs (78):
hsa-miR-3163 hsa-miR-494-3p hsa-miR-3152-3p hsa-miR-548p hsa-miR-4666a-3p hsa-miR-340-5p hsa-miR-103a-3p hsa-miR-424-5p hsa-miR-92b-3p hsa-miR-548g-5p hsa-miR-204-5p hsa-miR-6746-3p hsa-miR-335-5p hsa-miR-34b-3p hsa-miR-548c-3p hsa-miR-27a-3p hsa-miR-8485 hsa-miR-92a-3p hsa-miR-15b-5p hsa-miR-1277-5p hsa-miR-3924 hsa-miR-1276 hsa-miR-30a-5p hsa-miR-193a-3p hsa-miR-8064
hsa-miR-548f-5p hsa-let-7b-3p hsa-miR-7151-3p hsa-miR-451b hsa-miR-15a-5p hsa-miR-140-3p hsa-miR-32-5p hsa-miR-6849-3p hsa-miR-363-3p hsa-miR-606 hsa-miR-4763-5p hsa-miR-195-5p hsa-miR-105-5p hsa-miR-300 hsa-miR-1-3p hsa-miR-377-3p hsa-miR-19a-3p hsa-miR-3914 hsa-miR-7-1-3p hsa-miR-4537 hsa-miR-23b-3p hsa-miR-449a hsa-miR-4328 hsa-miR-548x-5p hsa-miR-381-3p
hsa-miR-7853-5p hsa-let-7a-3p hsa-miR-4803 hsa-miR-155-5p hsa-miR-34c-5p hsa-miR-125b-5p hsa-miR-873-5p hsa-miR-3943 hsa-miR-128-3p hsa-miR-124-3p hsa-miR-19b-3p hsa-miR-324-5p hsa-miR-4279 hsa-miR-4438 hsa-miR-25-3p hsa-miR-16-5p hsa-miR-548aj-5p hsa-miR-6838-5p hsa-miR-367-3p hsa-miR-6890-3p hsa-miR-21-5p hsa-miR-7-2-3p hsa-miR-98-3p hsa-miR-448 hsa-miR-211-5p
hsa-miR-6894-3p hsa-miR-497-5p hsa-let-7f-1-3p
